Human rhinovirus B84 2C
Homo sapiens, Enrichr library Virus-Host PPI P-HIPSTer 2020

Set type: human proteins that interact, or are predicted to interact, with a virus or viral protein
Resource: http://phipster.org/

Genes (25):
ATM YWHAG TK1 YWHAB PSMC1 YWHAH YWHAE TERF2 ARRB2 STAT3 SFN TERF1 TAP2 GRB2 STAT1 RAD51 YWHAZ BRCA1 PSMC4 YWHAQ SIRT1 PSMC6 VCP UBC SRC
